GO term: trans-Golgi network transport vesicle
Species: Dictyostelium discoideum
Database: Gene Ontology annotations
Description: A vesicle that mediates transport between the trans-Golgi network and other parts of the cell.
Identifier: GO:0030140
Synonyms: TGN transport vesicle; trans-Golgi network constitutive secretory pathway transport vesicle
Parent terms: is a Golgi-associated vesicle; is a transport vesicle; is a clathrin-coated vesicle
Child terms with annotated genes: trans-Golgi network transport vesicle membrane (8); exomer complex (1)
Aspect: cellular component
Evidence codes: IBA biological aspect of ancestor

Genes annotated directly (1):
- DDB_G0293628 (hypothetical protein): is active in, IBA

Further genes annotated to more specific terms (9):
- chcA (clathrin heavy chain)
- clc (clathrin light chain)
- ap1b1 (adaptor-related protein complex 1, beta 1 subunit)
- ap1s2 (sigma adaptin)
- DDB_G0268320 (hypothetical protein)
- apm1 (clathrin-adaptor medium chain AP-1)
- ap1g1 (AP-1 complex gamma 1 subunit)
- ap1s1 (adapter-related protein complex 1 sigma 1B subunit)
- DDB_G0270238 (hypothetical protein)
